Gene list: Gata1 (mouse)
Species: Mus musculus
Database: Enrichr library TRANSFAC and JASPAR PWMs
Set type: genes with a predicted binding motif of a transcription factor near the promoter
Resource: http://jaspar.genereg.net/html/DOWNLOAD/

Genes (1861):
Cyp2c66, Jak1, Inava, Atxn7l1, Art3, Slc22a20, Cd59a, Spata45, Mapk8ip1, AU018829, Mpnd, Or2t48, Sepsecs, Gpc6, E230025N22Rik, Dagla, Cul4b, Ccdc39, Sytl3, Ctsd, Pdlim5, V1rd18, Cycs, Dmap1, Gpr119,
Or1j11, Vmn1r170, Kit, Brms1l, Vmn1r232, Sanbr, Pla2g4d, Aqp2, Obi1, Galnt11, Lgals6, Las1l, Bsph1, Glce, Krtdap, Xpa, Nqo2, Or5k14, Pop4, Dnah6, Mgat1, Zhx3, Svs3a, Hoxc9, Pde8b,
Orc2, Srsf12, Zfp983, Prl2c4, Set, Lmod3, Frey1, Sptbn1, Tigar, Rbp3, Vamp7, Mycbp, Fgfbp3, Or4x6, P3h2, Rtel1, Hspb8, Sh3bgrl, H2-T5, Gatb, Dnajc10, Arl6ip4, Boll, Lad1, Armh4,
Or8b1d, Htt, BC027231, Or7e174, Or9i1b, Grik1, Bpifa5, Glrx, Or5au1, Ggt7, Bpifb9b, Sult3a1, Dnajb9, Zfp94, Or6c76, Dkk1, Rasal2, Vat1, Vmn2r51, Zrsr2-ps1, Platr26, Lsp1, Slc26a9, Hmgcll1, LOC100041550,
Ctps2, Trim30b, Nlrp10, Jrkl, Or52e18, Or6p1, Ggnbp2, Msh5, Hdx, Sycn, Crtam, Ccrl2, Il17b, Or1s2, Cyp26b1, Ercc6l, Mef2c, Rnd2, Zfand4, Cxxc5, Adam25, Ly6g6f, Mbd5, Ndufa6, Stxbp6,
Or4k36, Ccdc73, Rora, Mthfd1, 6030498E09Rik, P2rx3, Cr2, Pi4k2b, Tas2r107, Nudt16l2, Lamtor2, Ice2, Ide, Psg17, Glyatl3, Vmn1r148, Abcg4, Mrgprf, Mrgprx1, Cpox, Pnma5, Clec4g, Gm15107, Vmn1r250, Jchain,
Nfe2l3, Afm, Icam2, Tdo2, Mobp, Alg1, Lrrc57, Ffar3, Or8b43, Ftmt, Rexo4, Gtse1, Slc1a4, MGC107098, Or13a27, Wdfy4, Or7e169, Scara3, Gm10439, Or52e19, Pdha2, Unc5cl, Iqcb1, Vta1, Lims1,
Gngt2, Defb48, Ctif, Jtb, Smco1, LOC100233207, Pnpla7, Or6c74, Or4p20, Or10d1, Mdfi, Capn5, Creg2, AI428936, Pnn, Nfix, Ppard, Spin4, Alpk3, Psg19, Cyp2c55, Prokr1, Or6c2b, Otx2, Sh2d1b1,
Gins1, Riox2, Abca8b, Gabra4, Alg8, Fcho1, Tdpoz2, Nkx2-9, Lrp4, Large1, Mrpl41, Aqp8, Insl5, Or12e13, Rgs10, Aar2, Or51a6, Or56a3, Chst10, Nenf, Naa15, Ntan1, Gucy2f, Med28, Astn1,
Apmap, Dpp6, Rnf6, Skor2, Or51g1, Or5ak23, Arhgap33, Or2ag1, Or5b120, Ffar2, Tas2r144, Prl5a1, Oas3, Omd, Dmkn, S1pr1, Serpinb9b, Myoz3, Gm10670, Ticam1, Palmd, Fam162a, Cfhr1, Kdm2b, Tmf1,
Pwwp4a, Nr1h4, BC048679, Tpbg, Lin28b, Pkib, Cyp2b19, Tmem114, Ppp1r26, Bpifb6, Coa7, Tmx4, Rn4.5s, Ube2dnl2, Vmn2r106, Sh2b3, Cdc42se1, Rnd1, Pdx1, Or10al5, Prss35, Gdf6, Dync1i1, Rasal1, Slc28a2,
Phf5a, Rprd2, Pmch, Dnajb11, Prph, Npvf, Pebp4, 4930563M21Rik, Ace, Entpd8, LOC100039753, Zap70, Hdhd3, Vmn1r223, Slc26a11, Sstr3, Plec, Rassf4, Rfxap, Abca12, Ovol1, Med6, Prl7b1, Chrna9, Nherf2,
Rpusd2, Unc5b, Cmtm2b, Or6c2, Rrp1b, Tex56, Pex26, Il22ra2, Myt1l, Rbm11, Or10a3m, Or6c69, Csn1s2b, C1qtnf5, Slamf1, Slc7a9, Tcea2, Sh2b1, D2hgdh, Ugt2b37, Arln, Dsc3, Pld3, Dis3, Pramex1,
Vmn1r127, Sema3b, Rnd3, Capsl, Mtrr, Cd36, Klra7, AW146020, BC061194, Gm5431, Prr9, Rraga, Sumf2, Oprm1, Ahdc1, Tor4a, Tdpoz8, Klhdc7a, Pglyrp3, Vamp2, Fcgr3, Ccdc175, Cep250, Gzmk, Or14a257,
Or5aq7, Trap1a, Apip, Elp3, Tas2r123, Smad5, Aasdhppt, Chd1l, Supt4a, Gm94, Vmn1r78, Or5g27, Ugt8a, Adam7, Cd247, Hadh, 1700013G24Rik, Garnl3, Ccl21e, C1qtnf6, Adam24, Cspp1, Trim45, 2810002D19Rik, Capn9,
Or4f57, Psmb11, Shtn1, Spata31, Lurap1, Bms1, Mrgpra4, Crisp1, Snrnp25, Hmbs, Maged2, Cipc, Or52e5, Drc11, Cimip4, Dcbld1, Nme8, H2al1m, LOC382133, Hbb-b1, Itgax, Pou1f1, Gm16367, Tmprss11b, Iqcm,
1700044K03Rik, Jmjd4, Commd10, Kcnip3, Sptb, Or56b34, Rcan3, Ctsz, Fbxw21, Lcorl, Snx18, Aqp9, Cdc45, Trim8, Or11h23, Stim1, Bpifb4, Romo1, Or5g23, Krt81, LOC100040031, Prap1, Lpxn, Ptgdr2, Suv39h1,
Or4p19, Mlana, Mid1ip1, Sertad4, Or8c11, Rwdd1, Or10d3, Tacc1, Adarb2, Cuedc2, Fcf1, Six1, Kxd1, Ttr, Afap1l1, BC048502, Lamb2, Mfap3l, Rp1, Or4n5, Atp10a, Gpx7, Prkg1, Or7g16, Golgb1,
Spock3, Gmeb1, Fbp1, Gm10267, P2ry10, Serpina3g, Atp6v0a2, Eml6, Stap2, Tmem186, Rabgap1, Mucl2, Fgf21, Gm4841, Pctp, Kcnj6, Mlx, Necab1, Golt1b, Usp6nl, Ms4a20, Or2y15, Csf3r, LOC100040786, Mdm2,
Ntng1, Casp7, Vmn1r40, H13, Stfa1, 4933409G03Rik, BC089491, Naif1, Serpina5, Xrcc2, Ccdc198, Epb41, Iqub, Zbtb46, Zeb1, Trim3, Garin1a, Rag2, Ndufc2, Bri3, Gm15085, OLFR43, Spata6, Lyg1, Tdrd9,
Sfi1, Rhd, Or12d16-ps1, Rnase6, Wnt2b, Or12e1, Ccr2, Nrtn, Aip, Tspan2, Gpr26, Jpt1, Fam110c, Tmem44, Dctd, Dhx40, Pla2g12b, Pparg, Plxnb1, Ftl1, Pappa, Vmn2r107, Cyp2j13, Sprr3, Ankub1,
Vmn1r13, Or8g4, Cyp4f14, Vmn1r50, Cpsf7, Clic1, Cilk1, Upp1, Grip2, Abhd6, Vmn1r131, Krtap17-1, Xiap, Zfp710, Zfr2, Or1e1, Phf19, Vmn1r166, Neurl1a, Kctd9, Or4f14d, Gpr173, Or4k45, Zfp541, Bcdin3d,
Duoxa1, Cldn12, Naalad2, Kcnh5, Sytl4, Krtap31-3, Vmn1r122, Evi5, Runx1t1, Hspbp1, Myl10, Plekhg3, Or10ag52, Gm15127, Phactr3, AW554918, Adamts3, Smim3, Pkm, Zkscan1, Il31ra, Or5b96, Or4p22, Or9i2, Golga7b,
BC021891, Kcna4, Vmn2r111, H2-M11, Tat, Krtap9-5, BC060267, Tmem267, Ostf1, Fhl1, Ccl27b, Cyp2r1, Or14j4, Nherf1, Kcnk13, Arhgap32, P2rx4, Tcstv1a, Fnbp1l, Ambn, Or10a4, Or6x1, Nwd2, Lce1b, Svip,
Or12d2, Muc6, Or4c103, Slc43a3, Or51f2, Wdr25, Pde1c, Tas2r117, Serpinb3d, Cxcl9, Mphosph8, Clns1a, Pms2, Cyp1a1, Ces3a, Ttc6, Prss57, Rassf3, Trappc2b, Or13a22, Spty2d1, Bltp2, Fgd4, Npy, Gtf2h5,
Smoc1, Stard4, Ndfip1, Mbip, Vmn2r117, Exoc1, Stk17b, Hspa14, Scd1, Spinkl, Or5b97, C3ar1, Prr13, Glp2r, Or10s1, Gm14744, Unc45b, Plppr4, Mfsd8, Med7, Ptgir, Kdm5d, Zfp787, Svs4, Zfp715,
Or2v2, Col20a1, Nr1h3, Utp15, Prr5, Smok2a, Prrt1, Tab2, Or4e2, Cmtm3, Foxp3, Chia1, Lrif1, Gramd1c, Vtcn1, BC100530, Snord116l1, Tmem198b, Lrit2, Clcc1, Pate6, Tln1, Dchs1, Mutyh, Mmadhc,
Med21, Or4c120, Rap1a, Or8b1, Nhlh1, Mllt3, Epc2, Or5b12, Stfa3, Lilra6, Vmn2r74, Rgs3, Rdh13, Tcn2, Chil3, Nsg1, Rttn, Epas1, Hlf, Vmn1r39, Or56a3b, Rps5, Tmsb15a, Sntn, Clec2m, Or2o1,
Gm8221, Slc26a7, Or9g10, Sgcz, Upk1b, Epn1, Dsg1c, Trpv6, Borcs5, Or1q1, Ntm, Pnliprp2, Trps1, Eif4e3, Med13, Sac3d1, Lingo4, Zfp532, Zfp563, Or9g8, Eno1, Paics, Rfx4, Or9g4b, Tsga13,
Enpp5, Tmc5, Adam6a, Gjb4, Il6st, Sult2a8, Efcab5, Abi3, Homer2, Mtarc1, Pla2g4a, Gm2a, Or8k3, Lpl, Rfpl4, Piezo2, Il17re, Lat2, Gzmg, Col9a1, Reg4, Plpp4, Tas2r135, Or2ag12, Has3,
C1qtnf1, Axdnd1, Mctp2, Rnaseh2a, Amfr, Serpina3f, Cert1, Tgfb3, Pcsk5, Or5m11b, Krtap22-2, Cxcl5, Khnyn, Pramel17, Vmn1r247, Tll1, C9, Hba-a1, Or7e175, Flg2, Cpt2, Cdc25a, Smr2l, Med10, Pdcd1lg2,
Slc22a30, Sebox, Mss51, Cyp4x1, Or5t5, Rhox7a, Them4, Cyp2c68, Gm527, Atg4d, LOC100504710, Capn6, Arid3c, Tas2r125, Vmn1r167, Or7d9, Tedc2, Crygc, Vmn1r-ps103, Nop56, Ldhal6b, Pramel30, U2af1, Prl7d1, Slc30a8,
Nono, Trim42, Or52s6, Eml3, Vmn1r63, Capns2, Reg3b, Alox5ap, Mthfd1l, Vmn2r90, Ephb1, Or52e19b, Ciao2a, Borcs8, Or8k33, Slc43a2, Aadac, Neurog3, Jak2, Ctdp1, Ubxn2b, Tcp11x2, Sox13, 5430402E10Rik, Lrp2,
Hbb-bs, Or9g3, Kcnj10, Vmn1r248, Gtf2i, Pakap, Alas2, Itga10, Tmem161a, Pou2f1, Magea3, Sltm, Or8k27, Magea1, Baat, Ywhae, Fam20b, Tmem182, Or2l13b, Timm10b, Nepn, Vmn2r123, Rab38, D7Ertd443e, Stoml3,
Dusp12, Adat3, Eola1, Gm14743, Ccl28, Or5g26, Zbtb24, Ncapg, Ddx52, Zfp934, Sh3kbp1, Mro, Immp2l, Aspn, Lrrn4, Sult6b1, Flrt3, Or5b124, Or5b12b, Rgs1, Wdr26, Fkbp4, Scamp2, Ttll3, Spred3,
Ampd3, Calml4, Or5w13, Adgrg7, Lhx9, Gucy2e, Dnah8, Nek4, Gpr174, Gm15097, Hnf4a, Samt1, Evx2, Disp1, Or4c3d, Slc47a2, P3h3, Rftn2, Slc29a1, Mon2, Ftdc2, Tmem63c, Zfp300, Slco1a4, Ms4a8a,
Ier3, Vmn1r174, Or6c217, Ccl21f, Eme1, Slc7a5, Zfp40, Alx4, Vmn1r111, Cpa3, Pcdh19, Borcs7, Or51a25, Hdac7, Tas2r109, Dach1, Serinc1, Usp26, Ifit1bl2, Ndufa8, Trim32, Mir208b, Diras2, Sspn, Gls,
Ccdc33, Slc25a41, Pip5k1a, Or4c107, Ppp1r3e, Grik4, Gm16387, Evx1, Gpr61, Tmem168, Rcsd1, Ms4a2, Suclg2, Tfg, Vmn2r97, Sphk1, Bcl2l2, Tas2r114, Lrp10, Pgap3, Eno3, Ang, Vxn, Or7g20, Tas2r110,
Or5i1, Or1e1c, Crlf3, Ssrp1, Cldn34c1, Dnajc21, Prg3, Cd209e, Nppb, Slc22a28, Akr1c12, Sypl1, Bag1, Sh2d7, Chd5, Rhbdf2, Rbpms, Ggn, Or2ah1, Prkar1a, Vmn1r168, Vmn1r114, Pex7, Sgk3, Galp,
Pdxdc1, Ufl1, Gtf3c4, Ccdc110, Cln3, Tshb, Or14j2, Cdh9, Snx27, Mab21l3, Or1ak2, Serhl, Nsun4, Prkag1, Ccl24, Eya3, CCL21C, Rgs5, Mgll, Or8k24, Or5p79, Cpa2, Knstrn, Rab18, Nup37,
Or8b36, Semp2l1, Muc2, Ldlrad4, Dhx8, Ccl21b, Luzp4, Slc26a10, Arsb, Fbxw5, Limd1, Gzmc, Ccl20, Isca2, 2310061I04Rik, Fzd8, Hip1, Aspdh, Vsx2, Ip6k1, Ubd, Atg2a, Gm614, Ppid, OLFR64,
Zfp51, Cpb1, Tas2r130, Mmp11, Cdr1os, Vmn1r115, Prl2c5, Ubl5b, Or3a10, Sftpa1, Snx22, Clu, Cd200l1, Serpinb9f, Gabrg2, Cx3cl1, Pi4kb, Psmg4, Or8g54, Plb1, Selplg, Cyp1a2, Mc5r, Med8, Or5ar1,
Or8j3, Guca2b, Efr3a, Or6c33, Or51ah3, V1rd19, Mir3100, Semg1, Hbb-b2, Cyp2a22, Cpt1b, Krtap1-3, Myo1a, Or2d2, Enpp4, Bpifb2, Sirt5, Mtif2, Cox16, H2AFB1, Pikfyve, Cstb, Rpl39l, Coa4, Or10ag57,
Lyrm4, Calcr, Vmn1r27, Vmn1r15, Vmn1r103, 4930526I15Rik, Txndc11, Slc10a6, Rab7, Bbs4, Col1a2, Myom1, Ugt2a1, Apol8, Zfp52, Pafah1b2, Vmn1r258, Synj2, Slc9a8, Clec14a, Clec4d, Gulo, Ccdc167, Gabrp, Or9i1,
Tmod3, Il22, Zfp974, Or5b98, Klrb1f, Eps15, Ppp3r2, Or8g35, Arl13b, F9, Gal3st2c, Itgb7, Tbx15, Naip7, Or8c8, Or14j9, Mipep, Acyp1, Snapc1, Vmn1r138, Adam34l, Or52e4, Pcdhb14, Or6c75, Rac1,
Tbx4, Cdh8, Glb1l3, Or5bh3, Cideb, Tmem164, Igfbp5, Prdm10, Or1b1, Serinc3, Pnma8b, Cyp2j9, Acvr1b, Aldh1a2, Phactr1, Or8u9, Slitrk3, Akr1c13, Btn1a1, Grk5, Otop2, Oaf, Abca7, Cyp24a1, D030056L22Rik,
Slc15a5, Sec61a2, Nmur2, Nt5el, Nkain2, Or4c106, Emc4, Gvin1, Sh3yl1, Vmn1r132, Best2, Csnk2a1, Appl2, Gjb1, Poglut3, Fam135b, Or4g7, Tbc1d5, Or5g9, Pcdhga1, Pira2, Gas2, Wnt7b, Slc10a4-ps, Rasgrp4,
Ptpn9, Khdc1a, Ptk2b, Asb12, Mill1, Ugt2b35, Ly6d, 4933411K16Rik, Dpt, Actrt1, L1td1, Pls3, Gm13889, Irak1bp1, Nectin3, Rragb, Cep128, Cd4, Mapk1ip1l, Mc2r, Or8k35, Itk, Tph1, Pde4dip, Ces1c,
Slc1a5, Ccdc89, Rab8b, Vmn1r200, Zfp91, Or9i16, Lbhd2, Serpina3n, Chst11, Or5d36, Ccdc68, Ska1, Rtn1, H2bc9, Fbxl8, Or51v14, Or5g25, Lax1, Rab3b, Styx, Slitrk2, Ccl17, Igsf3, Mapk13, AI429214,
Smtnl1, Adamtsl1, Or1e30, Pdyn, Fubp1, Slc3a1, Cyp11b1, Jph1, Ankmy2, Macir, Or10a49, Nlrp1b, Mrgpra1, St3gal4, Ccdc85a, Dnajc14, Aloxe3, Vmn1r244, Klrh1, Prl3b1, Crem, Cdh5, Cln6, Sipa1l1, Klk6,
Dio1, Hmgn3, Snx25, Vps26a, Ankra2, Cxcl2, Epb41l4a, Adamts4, Ucn2, Cyp4b1, Ca7, Kcnq4, Lct, Plscr2, Foxn1, Orc3, Ttc3, Rtn2, Qtman, Tex28, Prl2c2, T, Psg25, Actrt3, Serpinb3c,
Creg1, Kmt5a, Sh2d3c, Nrg1, Hrg, Qpct, Nxf3, Ephx2, Cyp51, Bcl10, Crk, Trmt10b, Pira1, Tmem42, Arhgef25, Cdc34, Spata20, Or6k2, Vsig4, Pate4, Pid1, Fam169b, Gbp6, Vmn1r121, Fxyd2, Kcnj15,
Or6aa1, Aplp2, Wmp, Nrxn3, Lgr5, Mettl27, Adgrf3, Or10q12, Sin3a, Pate10, Or2n1, Acp7, Eif2b4, Slfn9, Il12rb1, Sec61b, Shroom4, Sox10, Krt80, BC048599, Slurp1, Tekt5, H2-Q1, Slc25a24, Ssty2,
Shpk, Hnf1b, Pon2, Sec14l5, P4ha1, 2700049A03Rik, Ptbp2, Vmn2r70, Trpv4, Chchd10, Zfp566, Zfp87, Or2y3, Rnase4, Syne2, Spred2, Cacng2, Gm10665, Vmn1r219, Smarcal1, Cplx3, Fam91a1, Klra17, Tecrl, Or14c46,
Brs3, Kif20b, Sp140l2, Ackr1, Espl1, Or10ag59, Map4k3, Negr1, Jade1, Rab27b, Mybphl, Pdss1, Septin4, Znhit6, Spata31f1b, Pkia, Hilpda, Akap14, Svs3b, Fam168a, Aicda, Wt1, Cish, Or9k2, Olfr100,
Cit, Pdzrn4, Cd200r1, Prmt8, Gckr, Map4k5, Cox7a1, Or51k1, Ppp6c, Or14c39, Maz, Adnp2, Or5p5, Nphs1, Cfap100, Ppp1cb, Prl2c1, Dlgap1, Sparc, Tifa, Krt33a, Galnt7, Fastkd3, Mynn, Or52u1, Trank1,
Pramel14, Ripply3, Hspg2, Cpne6, Rpe65, Toe1, Stx1b, Bmp3, Klhl6, Yy2, Dock5, Gm6900, Esp31, Mlxipl, Vmn1r93, Smlr1, 4930486L24Rik, Rapgef2, Strap, Rragd, Lrrn3, Vamp8, Pdcd4, Sorcs3, Or10j7,
Trp53, Zfp759, Tpte, Btla, Ctse, Or5t18, Zmym2, Elmod1, Vmn1r171, Gabra3, Sgo2b, Aldoart1, Spata31e2, Vmn2r118, Pah, Osbp2, Akap7, Herc6, Catsper3, Arnt2, 4933402J07Rik, Kcns1, Slc6a19, Serpinb9e, Bpifb9a,
Nrk, Raet1a, Eif5a, Vmn1r126, Or6a2, Sucnr1, Smim11, Gucy1b1, Atp6v1h, Mypop, Flywch1, Ppic, Ctsr, Spag11b, Erfe, Try10, Hcn1, Sfmbt2, Akna, Htr2a, Gm3604, Or4c11c, Mlip, Il11, Cblc,
Wdr17, Mettl3, Tmem176b, Or10al3, Shank3, Alyreffm10, Crip1, Tnmd, Rhbdl2, Or7h8, Ugt2b36, Klhl38, Cox17, Fgf5, Plcd4, Serpinb3b, Krtap27-1, Vsig8, Cops2, Ott, Gltp, Ostn, Zkscan16, Or5p78, Vmn1r38,
Cphx1, Pla2g6, D630039A03Rik, Kif2b, Cyp2c54, Tbc1d32, Kctd15, Gm973, Serpina3i, Zc2hc1a, Rrm2b, Mcpt2, Crct1, Sfrp5, Skint9, Or5al5, Vmn1r84, Arhgef15, Aldh2, Gna13, Isg20, Defb6, Myf6, Dspp, Tmem174,
Krt75, Mdfic2, Lcn5, Scyl2, Or5b95, Rpe, Arhgef2, Rbl2, Ganc, Crlf2, Psapl1, Magea9, Wsb1, Tbc1d9b, Krtap4-2, Csf2rb, Slc22a29, Mrps22, Vmn1r151, Cds1, Cd3e, Or8b1b, Apba1, Vmn1r175, Herc1,
Arpp21, Tbx19, Ppm1b, Trim38, Vmn1r254, Gcm2, Ccl27al, Hapln1, Vmn1r120, Fkbpl, Casp2, Gpr15, Or8b55, Efcc1, Prl3c1, Stard6, Miox, Vmn2r95, Olfm5, Parvb, Enpp6, Or10d4c, Gsta3, Lancl3, Dap3,
Tspan17, Msmp, Hoxb1, Or52l1, Gemin8, Dcun1d4, Tpgs2, Or5k3, Zfp808, Serpinb6e, Ralgps1, Vmn1r159, Spon1, Selenow, Rap1gap2, Nms, Atp6v1g3, Tgm5, Rcan2, Adam29, Plin1, Tnik, Rsl1, H2al1n, Calhm4,
Ivd, Or5ac21, Synpr, Fpr-rs4, Or5b113, Cimap3, Cst13, Fut1, Fbxo8, Or10ag60, Vmn2r108, Mtus1, Eea1, Fbxw18, Dlc1, Ppp1r16b, Kirrel2, Wdr18, Krtap10-20, Stk33, Ano3, Mgat4c, Or52n3, Apoa1, Nox4,
Gstm5, Zmat4, Fam193a, Klri2, Fig4, Ccdc92b, Dsg1a, Prl, Cd207, Lif, Vmn2r98, Or2t47, Or5al6, Clrn3, Zfyve28, Fbxw15, Cyp2c29, Rab9b, Vmn1r142, Ptgr3, Ppp6r3, Ptms, Blmh, Or2r3, Mir3093,
Slc44a3, Hsd3b5, LOC434960, Arap3, Arid1a, Trim40, Mageb18, Or5b112, Zfp607a, Mecom, Or4c105, Snord116l2, Ankrd48, Ube2r2, Il9r, Lrtm2, Itgb1, Nhej1, Lalba, Gatad2b, Prelid3b, Ipcef1, Vmn1r87, Nipal2, Nrap,
Gng12, Bicc1, Myo5c, Fam98b, Klf2, Bcl2l15, Or10al6, Scn7a, Slc28a2b, Pla2g2d, Ccdc85b, Reg1, Snx1, CML3, Vmn1r85, Zfp27, Cts8, Zscan29, Vmn2r105, Spink11, Slc26a3, Serpinb11, Or12e10, Kcnk3, Macc1,
F12, Oog4, Cd226, Sdf4, Cryaa, Hdc, Slco6b1, Hddc3, Poc5, Scamp4, Ccdc182, Ppm1k, Tspo2, Nav3, Sult2a2, Snord116, Nacc1, Sulf1, Cbr1, Samt1b, Wrap53, Lim2, Coro2b, Ift57, Lipe,
Rev1, Fastkd2, Prr32, Rlig1, Camk2n1, Pdgfb, Nlgn1, Or5w14, Syt10, Pnliprp1, Mettl22, Slc66a2, Or7a35, Trf, Or52z14, Gm1322, Or12d15, Or10v9, Vmn1r4, Ccr3, Btc, Serpinf1, Or5b21, Phip, Slc2a9,
Syt8, Tmprss11a, Polq, Plekhg4, Ptpro, Or1d2, Exph5, Prl2c3, Emc2, Vmn1r231, Or8k37, Vmn2r42, Hk3, Or52s19, Serpinb8, Slc52a3, Or14c43, Gpr21, Prkag3, B9d1, Slc39a8, Zscan2, Pitx1, Crebzf, Vmn2r1,
Ppp1r1b, Vmn1r53, Adh6-ps1, Cttnbp2nl, Fah, Krtap7-1, Or51a7, Or5h18, Hsp90ab1, Stk32c, Vcf2, Or13ae2, Shmt2, Sbno2, Il18rap, Vmn1r94, Smo, Or8b12i, Aoc1l2, Or2y11, Phkg2, Or11g2, Or52ab4, Inka2, Zfp518a,
Npc2, Vmn1r22, Pcdhb16, Or11g1, Cdc25c, Fech, Zfp420, Tmigd1, Cuedc1, Sprr2i, Or4c10b, Ifit1, Usp14, Olfm1, Adamts6, Lox, Liph, Wdr47, Lrrc4b, Gata1, Trarg1, Or52n2b, Or51l14, Spag16, Mycbp2,
Hk1, Spaca3, Zeb2, Cops4, Sesn2, Wdr75, Zfp788, Senp7, Vmn1r259, S100a16, H2al3, Cyp4a30b, Trmt1, Efcab14, Dynlrb2, Peli1, Vmn2r109, Or5p57, Or6n2, Rarb, Or8k39, Or4c101, Epcip, Hexb, Ggct,
Klk12, Ubr2, Fcgr4, Or8g37, Plagl2, Vmn2r67, Zmpste24, Prl8a2
